Organism: Homo sapiens
Source: ChEA3 tissue library, osteoblast
Content: genes co-expressed with the factor in samples of this tissue

Co-expressed genes (300):
ZNF652, RP11-484L7.2, TIGD1, RP11-646I6.3, PGBD2, ZBED6, LRIG2, ANKRD20A19P, RICTOR, POU5F2, AP3B2, ZNF490, CACUL1, DELEC1, BIRC6, KIAA0825, SHPRH, ANKRD36C, ANKRD44, FMO5, CYP46A1, GTF2IP7, AC000367.1, HERC1, BAZ2B,
ADGB, VNN3P, MGA, TBC1D32, DNAH7, SMG1P3, RPS4XP5, RP11-9J18.1, VPS13C, SLC1A6, ZNF717, ZNF221, B3GAT1, KDM5A, ZNF442, GDAP2, HIPK3, POFUT3, SLC60A2, ARHGAP15, POMK, TAS2R30, ZNF808, RP11-453N18.1, DSE,
ZNF805, ATL3, DIP2C-AS1, GAN, RP11-21M7.2, ANKRD36, TNPO1P1, RP1-27C22.1, KANSL1L, RP11-320P11.1, LHFPL5, ZSCAN31, AC092881.1, RP11-176H8.1, MAPK9, CCDC171, TECRL, SHOC1, TRAPPC3L, SLC25A47P1, RP11-124L9.1, SERPINA10, DUTP7, ZNF484, NBAS,
AC005086.3, HAPSTR1, HMGB1P23, CIAO2AP1, EIF4E2P1, KCNJ13, SNRPGP18, CHCHD4P5, BRWD1, RPS3AP42, AP000857.2, TRAPPC2P2, AC004945.1, OR3D1P, NFU1P2, RPS26P5, AC083875.2, TMEM14EP, B4GALNT2, ACAP2, H1-5, SMG1P1, ZNF780A, PSAPL1, AL358113.1,
SLCO4C1, AC093084.1, H2AC4, RP11-277I20.2, CLEC4E, TULP4, AP000769.1, CTD-2008O4.1, RP11-673D15.7, RP11-384L8.2, ADAM32, TBL1XR1, HLA-DPB2, CC2D2B, HSBP1P1, RNF169, RP11-484L7.1, RSU1P3, KLHL11, H4C4, PLCG2, N4BP2, HSPD1P11, MCM9, PCDHGB9P,
SMAD2, TCP11L2, RALGAPA1P1, DSEL, CTB-159G17.4, MIB1, OMG, MTRNR2L10, TRPM7, BLTP1, TTC34, RP11-454F8.2, UHRF2P1, RP11-430H12.2, GCSAML, AC016549.1, ERVW-1, ELOBP4, SYDE2, ZBTB20, USP34, RP4-777G9.1, RAB37, RIMBP3C, SLC30A7,
DYNAP, FRS2, STON2, BLID, RP11-393I2.2, DMXL1, ATM, SMG1P4, HLA-Z, RP11-81B10.2, RO60, STXBP4, GPATCH2, ICA1L, PAPOLG, RP11-410C4.2, RP11-749H20.3, GPR137C, CTC-527H23.1, RPL21P23, H2AC21, ATAD2B, SLC24A2, ZNF426, ANAPC10P1,
KCND2, RP11-795J1.2, RP1-102G20.4, MARK2P8, RP11-768G7.1, RP11-613M10.8, MED13, FAM133CP, AC096921.2, RPL18P10, TMX2P1, DYNC2H1, RP11-170N16.2, DNM1P51, USH2A, SETX, ZNF460, STXBP5, RPS16P5, USP9X, PRDX2P3, AC069063.2, PCDHGB8P, ELOA3P, MTRNR2L13,
RP11-5N19.3, RP11-180I4.1, MTRNR2L12, TNRC6B, PPEF2, RP11-3K24.3, RP11-475D10.5, APOBEC4, OR12D3, RABGAP1L, RP11-19G24.2, RP11-211A18.1, ERVFRD-1, H2BC10, RLIM, SENP5, OR7E2P, GPR22, RPL36AP48, RP11-144O23.22, CPLANE1, PHF3, RP11-680L20.1, H2BC13, CTB-20D2.1,
TAS2R9, UBR5, SPATA31G1, PRR13P1, ALG11, ZYG11B, ILF2P1, RP11-467I20.4, GNG10P1, RP11-201O14.1, PHB1P2, KLHL24, SNX2P2, VPS13B, SUMO2P14, SFT2D2, ZNF415P1, RP11-603K19.1, WDR7, RP11-420B22.2, OFD1P17, TRAF3IP3, LPIN1, NIP7P3, NXNL2,
SLC16A7, DDX3P2, PPP1R17, PIAS2, TAS2R13, MRPS21P7, TOGARAM1, ERBIN, ERCC6L2, AC007327.6, HNRNPA1P68, PLLP, NOTCH2NLA, AC069063.1, ZNF765, RP5-916O11.3, ZNF562, RTL1, DENND4C, EPC1, LECT2, DST, FCRL5, RP11-162A12.3, METTL25,
VCPIP1, ZNF549, CCDC7, ZNF568, RP11-532F6.2, CSNK1A1, INSIG1, PTEN, MTRNR2L1, LRBA, ACOX1, CTD-2554C21.2, METTL21EP, B3GALNT1P1, ZNF264, H4C5, RP11-674I16.1, ZBTB37, ZNF407, ZNF557, PTPRC, FMO3, RP11-272L13.4, RP11-226E21.4, AC019070.1

Transcription factor: ZNF555 (zinc finger protein 555)
